Organism: Xenopus tropicalis
Source: Gene Ontology annotations
Aspect: biological process
Evidence codes: IBA biological aspect of ancestor; IEA electronic annotation; ISS sequence or structural similarity

Genes annotated directly (1):
- bccip (BRCA2 and CDKN1A interacting protein): acts upstream of or within, ISS

Genes annotated directly: acts upstream of or within, IEA (14):
aurka, cdk5rap2, dst, katna1, katnal1, map10, map6, nusap1, spast, tubgcp2, tubgcp3, tubgcp4, tubgcp5, tubgcp6

Genes annotated directly: acts upstream of or within, IEA | involved in, IBA (9):
- prc1.2 (protein regulator of cytokinesis 1, gene 2)
- map1s (microtubule associated protein 1S)
- map1a (microtubule associated protein 1A)
- map7d3 (MAP7 domain containing 3)
- map7 (microtubule associated protein 7)
- prc1 (protein regulator of cytokinesis 1)
- map7d2 (MAP7 domain containing 2)
- map1b (microtubule associated protein 1B)
- map7d1 (MAP7 domain containing 1)

Genes annotated directly: involved in, IBA (63):
- cetn4 (centrin 4)
- cdc14b (cell division cycle 14B)
- ttll7 (tubulin tyrosine ligase like 7)
- tubb1 (tubulin beta 1 class VI)
- ttll11 (tubulin tyrosine ligase like11)
- tuba1c (tubulin alpha 1c)
- sik1 (salt inducible kinase 1)
- tube1 (tubulin epsilon 1)
- tubb4a (tubulin beta 4A class IVa)
- tuba1b (tubulin alpha 1b)
- tubd1 (tubulin delta 1)
- nuak2 (NUAK family, SNF1-like kinase, 2)
- tuba4a (tubulin alpha 4a)
- mark4 (MAP/microtubule affinity-regulating kinase 4)
- togaram2 (TOG array regulator of axonemal microtubules 2)
- eml3 (echinoderm microtubule associated protein like 3)
- ppp2r3c (protein phosphatase 2 regulatory subunit B', gamma)
- ttll4 (tubulin tyrosine ligase like 4)
- tubz1 (zeta tubulin)
- spata7 (spermatogenesis associated 7)
- tubb (tubulin beta class I)
- tuba8 (tubulin alpha 8)
- mark3 (microtubule affinity regulating kinase 3)
- sik3 (SIK family kinase 3)
- sik2 (salt inducible kinase 2)
- eml1 (EMAP like 1)
- tubb6 (tubulin beta 6 class V)
- atat1 (alpha tubulin acetyltransferase 1)
- togaram1 (TOG array regulator of axonemal microtubules 1)
- atxn7 (ataxin 7)
- cetn2 (centrin 2)
- tuba1cl.3 (tubulin alpha 1c like, gene 3)
- ttll9 (tubulin tyrosine ligase like 9)
- tuba5 (tubulin alpha 5)
- nuak1 (NUAK family kinase 1)
- pard3 (par-3 family cell polarity regulator)
- tubb2b (tubulin beta 2B class IIb)
- mapt (microtubule associated protein tau)
- dclk2 (doublecortin like kinase 2)
- eml4 (echinoderm microtubule associated protein like 4)
- map2 (microtubule associated protein 2)
- ttl (tubulin tyrosine ligase)
- tuba1al (tubulin alpha 1a like)
- cdc14a (cell division cycle 14A)
- ttll2 (tubulin tyrosine ligase like 2)
- LOC100493599 (spermatogenesis-associated protein 7 homolog)
- tubb4b (tubulin beta 4B class IVb)
- tubal3 (tubulin alpha like 3 gene 1)
- tubb3 (tubulin beta 3 class III)
- dync1li1 (dynein cytoplasmic 1 light intermediate chain 1)
- dync1li2 (dynein cytoplasmic 1 light intermediate chain 2)
- mark2 (microtubule affinity regulating kinase 2)
- LOC100485259 (NUAK family SNF1-like kinase 1)
- txndc9 (thioredoxin domain containing 9)
- pard3b (par-3 family cell polarity regulator beta)
- map4 (microtubule associated protein 4)
- tuba1l (tubulin alpha 1 like)
- tbcd (tubulin folding cofactor D)
- haus6 (HAUS augmin like complex subunit 6)
- tuba1cl.2 (tubulin alpha 1c like, gene 2)
- nim1k (NIM1 serine/threonine protein kinase)
- kifbp (kinesin family binding protein)
- cgn (cingulin)

Further genes annotated to more specific terms (257):
abraxas1, abraxas2, afg2b, akap9, ankfn1, ankfn1l, arhgef10, armc2, aspm, aurkb, batf2, bbs4, bicd1, bicd2, bicd2l, birc5, birc5l, c2cd3, camsap1, camsap2, camsap3, ccdc13, ccdc187, ccdc39, ccdc40,
ccdc42.2, ccdc42.3, ccdc57, ccdc68, ccdc88a, ccdc88b, ccdc88c, ccp110, ccser2, cdca9, cenpe, cenph, cep126, cep152, cep19, cep192, cep20, cep350, cep43, cep44, cep63, cfap157, cfap206, cfap43, cfap44,
cfap46, cfap47, cfap65, ckap5, clasp1, clip1, clip2, clip3, clip4, cntln, cntrob, cpap, cplane2, cript, daw1, dctn1, dctn6, dcx, dennd1b, deup1, dlgap5, dnaaf1, dnaaf10, dnaaf11, dnaaf19,
dnaaf2, dnaaf3, dnaaf4, dnaaf5, dnaaf6, dnah12, dnah3, dnah7, dnai1, dnai2, dnai3, dnal1, dnhd1, drc1, drc2, drc4, drc7, dvl1, dvl2, dvl3, efhc1, fign, fignl1, gas2l1, gas2l2,
gcg.2, gpsm1, gpsm2, haus1, haus2, haus3, haus4, haus5, haus7, hepacam2, hook1, hook2, hook3, hydin, ift56, incenp, iqcg, jhy, kash5, katnal2, katnb1, KIAA0753, KIAA1614, kif11, kif20b,
kif21a, kif21b, kif23, kif24, kif27, kif2a, kif2c, kif3b, kif4a, kif7, kiz, knstrn, llgl1, llgl2, LOC100485551, LOC100488374, LOC100488859, LOC100489248, LOC100490189, LOC100490346, LOC100493511, LOC100494653, LOC100496251, LOC101730880, LOC101730911,
LOC101731483, LOC101734221, LOC105946870, LOC105947023, LOC108648942, LOC116407067, LOC116408257, LOC116409496, LOC116409788, LOC116410516, LOC116411000, LOC116411510, lrrc61, lzts2, map9, mapre1, mapre2, mapre3, mcidas, mtcl1, mtrr, mzt1, nav1, nckap5l, ndc80,
nde1, ndel1, nedd1, nek2, nin, ninl, ntmt1, numa1, odad1, odad3, odad4, pafah1b1, pard6b, pard6g, pclaf, pcm1, pcnt, pde4dip, pierce2, plk1, plk2, plk3, plk4, plk5, poc1b,
ppp2r1a, ppp2r1b, ptpa, racgap1, racgap1.2, rbm14, rgs14, rp1l1, rsph1, rsph6a, rsph9, rttn, sac3d1, sass6, sass6l, sdccag8, sgo1, slain1, slain2, spag16, spag17, spc25, spdl1, spef2, spice1,
spire1, spire2, stil, stmn1, stmn2, stmn3, stmn4, tacc1, tacc2, tacc3, tbcb, tcp10l2, tpgs1, tppp3, tpx2, trim36, ttc12, ttll1, ttll13, ttll3, ttll5, tubg1, tuft1, usp33, uvrag,
vcp, wdr62, wdr73, wdr90, XB5950141, zmynd10, znf207

GO term: microtubule cytoskeleton organization
A process that is carried out at the cellular level which results in the assembly, arrangement of constituent parts, or disassembly of cytoskeletal structures comprising microtubules and their associated proteins.
Identifier: GO:0000226
Synonyms: microtubule cytoskeleton organisation
Parent terms: is a cytoskeleton organization; is a microtubule-based process
Child terms with annotated genes: microtubule bundle formation (86); microtubule nucleation (19); spindle organization (86); establishment or maintenance of microtubule cytoskeleton polarity (1); microtubule organizing center organization (55); microtubule polymerization or depolymerization (30); cytoplasmic microtubule organization (30); microtubule anchoring (15); microtubule severing (9); establishment of spindle localization (22); microtubule cytoskeleton organization involved in mitosis (66)
